positive regulation of neurogenesis
Rattus norvegicus, Gene Ontology annotations

Any process that activates or increases the frequency, rate or extent of neurogenesis, the generation of cells within the nervous system.

Identifier: GO:0050769
Synonyms: up regulation of neurogenesis; up-regulation of neurogenesis; upregulation of neurogenesis
Parent terms: is a positive regulation of cell development; is a regulation of neurogenesis; is a positive regulation of nervous system development
Regulates: positively regulates neurogenesis
Child terms with annotated genes: positive regulation of neuroblast proliferation (27); positive regulation of gliogenesis (98); positive regulation of long-term neuronal synaptic plasticity (11); positive regulation of axonogenesis (98); positive regulation of dendrite morphogenesis (68)
Aspect: biological process
Evidence codes: IBA biological aspect of ancestor; IDA direct assay; IEA electronic annotation; IEP expression pattern; IMP mutant phenotype; ISO sequence orthology; ISS sequence or structural similarity

Genes annotated directly (15):
- Ace (angiotensin I converting enzyme): involved in, IMP PMID:20122169
- Bmp2 (bone morphogenetic protein 2): acts upstream of or within, IDA PMID:8616889
- Cxcr4 (C-X-C motif chemokine receptor 4): involved in, IMP PMID:28104461
- Dll3 (delta like canonical Notch ligand 3): involved in, IDA PMID:16144902
- Drd2 (dopamine receptor D2): involved in, IDA PMID:27638511; IEA
- Faim (Fas apoptotic inhibitory molecule): involved in, IMP PMID:15520226
- Gh1 (growth hormone 1): involved in, IDA PMID:19524466
- Kdr (kinase insert domain receptor): involved in, IEP PMID:15258583
- Mtor (mechanistic target of rapamycin kinase): involved in, IMP PMID:19474323
- Numb (NUMB, endocytic adaptor protein): involved in, IBA; IEA; ISO
- Numbl (NUMB-like, endocytic adaptor protein): involved in, ISS; IBA; IEA; ISO
- Rgs14 (regulator of G-protein signaling 14): involved in, IMP PMID:19319189
- Sox11 (SRY-box transcription factor 11): involved in, ISS; IEA; ISO
- Star (steroidogenic acute regulatory protein): involved in, IMP PMID:16579833
- Zfp335 (zinc finger protein 335): involved in, IBA; IEA; ISO

Genes annotated directly: involved in, IEA; ISO (4):
- Gprasp3 (G protein-coupled receptor associated sorting protein family member 3)
- Mme (membrane metallo-endopeptidase)
- Serpinf1 (serpin family F member 1)
- Spen (spen family transcriptional repressor)

Genes annotated directly: acts upstream of or within, ISO (13):
Ascl1 Ell3 Jade2 Lig4 Man2a1 Mir124-1 Mir124-2 Mir124-3 Tle6 Xrcc2 Xrcc4 Xrcc5 Xrcc6

Genes annotated directly: involved in, ISO (10):
Hap1, Trim32, Rassf10, Asz1, Srrt, Wnt2, Tgm2, Cx3cr1, Snw1, Ifng

Genes annotated directly: involved in, ISS; ISO (5):
Lrp2, Khdc3, Oprm1, Nap1l1, Gper1

Further genes annotated to more specific terms (274):
Tf, Lyn, Caprin1, Notch1, Picalm, Ttbk1, Itpka, Bmpr2, Prmt5, Dag1, Pparg, Marcks, Rtn4, Rpl4, Ankrd27, Rela, Runx2, Ntf3, Hdac6, Limk1, Csf1r, Ilk, Gsx2, Ptpra, Cdh4,
Dbn1, Nog, Obsl1, Fxr1, Ntrk2, Bag1, Myc, Gdi1, Vamp7, Fn1, Sema4d, Akap5, Mir219-2, Tenm4, Elmo2, Dixdc1, Stk25, Map2k2, Adnp, Adcy10, Smarcd3, Ctnnd2, Pak1, Tiam1, Wls,
Mir125b2, Ufl1, Ngf, Reln, Mapre3, Pias2, Il6, Serpine2, Prpf19, Islr, Robo1, Efna5, Wnt5a, Pafah1b1, Fgf9, Bcl11a, Bex1, Fzd3, Bin1, Parp6, Nefl, Dnm1l, E2f1, Apoe, Tgfb1,
Nin, Id2, Ache, Mir221, Mir132, Cxcl12, Opa1, Ndel1, Slc30a1, Plag1, Eef2k, Nrdc, Mir222, Braf, Mapt, Megf8, Vim, Cask, Ptprf, Ptk2, Wnt3, Golga2, Nkx2-2, Smurf1, Rnf112,
Smad1, Il34, Il33, Rab21, L1cam, Myrf, Igf1, Crabp2, Sema5a, Tlr2, Srcin1, Grip1, Tnf, Map3k13, Tbc1d24, Fxn, Mag, Vegfa, Map1b, Cysltr1, Amigo1, Tspo, Lpar3, Shtn1, Lrp8,
Myb, Trpv2, Zfyve27, Clec16a, Nkx6-2, Map2k1, Grm5, Cx3cl1, Hdac1, Wnt3a, Fxr2, Lta, Etv5, Pak3, Sox10, Il1b, Ist1, Nrg1, Vegfc, Plxnb3, Ptprz1, Arrb2, Anapc2, Slc7a5, Enpp2,
Hif1a, Myo5b, Trpc5, Trak1, Afdn, Cdh2, Disc1, Egfr, Plxnb1, Synj1, Shox2, Cyfip1, Prkch, Sgk1, Slitrk1, Fbxw8, Dock4, Ntn1, Dcx, Actr2, Rnd2, Dicer1, Twf2, Clcf1, Lif,
Il1rapl1, Cux1, Plxnb2, Camk2b, Nkx6-1, Otp, Shank3, Jup, Olig2, Robo2, Flt1, Mfn2, Bdnf, Plxnd1, Aspm, Ctnnb1, Hes1, Ppp1cc, Golga4, Rheb, Gjc2, Caprin2, Dscam, Tnfrsf12a, Pax6,
Cdkl3, Hdac1l, Metrn, Il6st, Ephb2, Clcn2, Gfap, Lrp1, Shh, Dct, Gli3, Nrp1, Sox8, Sox2, Zfp488, Stk11, Dmrta2, Actr3, Foxg1, Gsk3b, Wdr62, Mapk8, Atxn1, Fmr1, Dlg4,
Ep300, Cttn, Ntrk3, Dhx36, Kdm1a, Sema7a, Mir125b1, Tp73, Egr2, Fzd4, Hdac2, Kalrn, Zfp365, Kit, Pou4f2, Mdk, Met, Arhgap32, Cul7, Rufy3, Baiap2, Prkci, Epha4, Mir23a, Fbxo31,
Neurl1, Map6, Mfn1, Tnfrsf1b, Snap91, Srf, Islr2, Qki, Ss18l1, Zeb2, Mir219a1, Eif2b2, Aspa, Nptn, Smo, Ptprd, Cux2, Sh3glb1, Stau2, Skil, Ptn, Spint1, Eif4g2, Macf1
